GO term: CURI complex
Species: Xenopus tropicalis
Database: Gene Ontology annotations
Description: A protein complex that is involved in the transcription of ribosomal genes. In Saccharomyces this complex consists of Ckb2p, Utp22p, Rrp7p and Ifh1p.
Identifier: GO:0032545
Parent terms: is a nuclear protein-containing complex
Aspect: cellular component
Evidence codes: IBA biological aspect of ancestor

Genes annotated directly (2):
- nol6 (nucleolar protein 6): part of, IBA
- rrp7a (ribosomal RNA processing 7 homolog A): part of, IBA
